# Myocardial Rupture

Organism: Homo sapiens
Source: Harmonizome dataset DisGeNET Gene-Disease Associations
Set type: disease
Association: gene-disease associations curated from genetic association studies
Measurement: genetic association by data aggregation from genome-wide association and other genetic association studies

Genes (13):
- NEIL3 (nei like DNA glycosylase 3)
- CRP (C-reactive protein)
- MMP9 (matrix metallopeptidase 9)
- CD5L (CD5 molecule like)
- MSRA (methionine sulfoxide reductase A)
- TNF (tumor necrosis factor)
- CD36 (CD36 molecule (CD36 blood group))
- TLR7 (toll like receptor 7)
- MMP2 (matrix metallopeptidase 2)
- DECR1 (2,4-dienoyl-CoA reductase 1)
- CLEC6A (C-type lectin domain containing 6A)
- SERPINE1 (serpin family E member 1)
- S100A8 (S100 calcium binding protein A8)

Link: https://www.disgenet.org/browser/0/1/0/C0018813
